Set: neuromuscular junction development
Species: Homo sapiens
Database: Harmonizome dataset GO Biological Process Annotations 2023
Description: A process that is carried out at the cellular level which results in the assembly, arrangement of constituent parts, or disassembly of a neuromuscular junction. (Gene Ontology, GO_0007528)
Link: http://amigo.geneontology.org/amigo/term/GO_0007528
Set type: biological process
Association: gene-biological process associations from curated gene annotations
Measurement: association by literature curation

Genes (25):
ANK3, CACNB1, CACNB2, CACNB3, CACNB4, CHRNA1, DCTN1, DNAJA3, DOK7, DVL1, F2R, GPHN, KY, LRP4, LRRK2, MUSK, NEDD4, PDZRN3, PPFIBP1, PPFIBP2, TNC, UNC13A, UNC13B, UNC13C, ZC4H2
